Compounds and their targets, Probes & Drugs
Organism: Homo sapiens

PD190627: SCN9A (biochemical pActivity 8.8; cellular pActivity 8.8)
PD189896: SCN9A (biochemical pActivity 8.92)
PD189909: SCN9A (biochemical pActivity 8.92)
PD191369: SCN9A (biochemical pActivity 8.96)
PD190122: SCN9A (biochemical pActivity 8.96; cellular pActivity 8.96)
PD190734: SCN9A (biochemical pActivity 9.05)
PD191135: SCN9A (biochemical pActivity 9.05)
PD190487: SCN9A (biochemical pActivity 9.05; cellular pActivity 9.05)
PD191655: SCN9A (biochemical pActivity 9.05; cellular pActivity 9.05)
PD191728: SCN9A (biochemical pActivity 9.0; cellular pActivity 9.0)
PD190632: SCN9A (biochemical pActivity 9.1)
PD189921: SCN9A (biochemical pActivity 9.15)
PD190867: SCN9A (biochemical pActivity 9.15)
PD190868: SCN9A (biochemical pActivity 9.15)
PD192270: SCN9A (biochemical pActivity 9.15; cellular pActivity 9.15)
PD191480: SCN9A (biochemical pActivity 9.22)
PD192056: SCN9A (biochemical pActivity 9.24; cellular pActivity 9.12)
PD192286: SCN9A (biochemical pActivity 9.3; cellular pActivity 9.28)
PD191730: SCN9A (biochemical pActivity 9.65; cellular pActivity 9.65)
PD192266: SCN9A (biochemical pActivity 9.92; cellular pActivity 9.92)
PF-04856264: SCN9A (blocker; biochemical pActivity 7.55; cellular pActivity 7.12)
DSP-2230: SCN9A (blocker; drug target)
VGSCs-IN-1: SCN9A (cellular pActivity 4.45); SCN4A (cellular pActivity 4.22)
PD192290: SCN9A (cellular pActivity 6.16); SCN5A (cellular pActivity 4.02)
Nav1.7-IN-2: SCN9A (cellular pActivity 7.1)
pyrrolopyrimidine 48: SCN9A (inhibitor; biochemical pActivity 7.0)
N-Me-aminopyrimidinone 9: SCN9A (inhibitor; biochemical pActivity 7.1; cellular pActivity 6.38); SCN5A (biochemical pActivity 6.7; cellular pActivity 6.7)
PF-05241328: SCN9A (inhibitor; biochemical pActivity 7.51; cellular pActivity 7.51)
XEN907: SCN9A (inhibitor; biochemical pActivity 8.5; cellular pActivity 8.52)
S3969: SCNN1A (activator; biochemical pActivity 5.9); SCNN1B (activator; biochemical pActivity 5.9); SCNN1G (activator; biochemical pActivity 5.9)
P552-02: SCNN1A (biochemical pActivity 8.1); SCNN1B (blocker); SCNN1G (blocker)
IDREVLORIDE: SCNN1A (blocker; drug target); SCNN1B (blocker; drug target); SCNN1G (blocker; drug target)
EDT001: SCNN1A (inhibitor; biochemical pActivity 7.24); SCNN1B (inhibitor; biochemical pActivity 7.24); SCNN1G (inhibitor; biochemical pActivity 7.24)
BI1265162: SCNN1A (inhibitor; biochemical pActivity 8.52); SCNN1B (inhibitor; biochemical pActivity 8.52); SCNN1G (inhibitor; biochemical pActivity 8.52)
PD195141: SCPA (inhibitor; covalent); PCP (inhibitor; covalent); KSCP (inhibitor; covalent)
secretin porcine: SCTR (agonist; biochemical pActivity 8.45)
PD059769: SDH1 (biochemical pActivity 10.33)
PD006709: SDH1 (biochemical pActivity 10.49)
CARPROPAMIDE: SDH1 (biochemical pActivity 10.52)
PD185887: SDH1 (biochemical pActivity 5.4)
